# Camk2d

Organism: Mus musculus
Source: miEAA, miRTarBase mature

microRNAs (6):
- mmu-miR-7b-5p
- mmu-miR-24-3p
- mmu-miR-146a-3p
- mmu-miR-146a-5p
- mmu-miR-145a-5p
- mmu-miR-30e-5p
